ZNF486 (zinc finger protein 486)
Homo sapiens, ChEA3 tissue library, retina

Content: genes co-expressed with the factor in samples of this tissue

Co-expressed genes (300):
ZNF85, ZNF100, ZNF726, ZNF826P, ZNF766, ZNF542P, ZNF430, ZNHIT3, PINLYP, ZNF431, ZNF765, SETMAR, ZNF93, ZNF285, ZNF43, ARL10, ZNF286B, CHRNA7, BET1, ZNF599, HDIP1, ZNF785, INIP, KRABD5, PRKX,
ZNF273, ZNF493, LINC02210, ZNF225, HEMK2, ZNF527, ZNF813, ABI2, ZDHHC15, CYB5A, ZNF626, ICE2, RSPRY1, CTD-2542C24.2, AS3MT, ZNF419, DDX4, SEPTIN14, DUSP11, ALG9, TMEM68, CTD-2554C21.2, TMEM192, ZNF426, ZNF226,
TCEANC2, ZNF546, GSDMB, MTERF1, BLMH, ZNF850, DISP1, ZC3H8, ARHGAP28, KATNAL2, USP33, NUDT16L2P, ZNF66, FAM227A, TPK1, ZNF554, TMEM116, AFMID, ZNF347, ZNF649, ZNF506, PTGR2, RP11-313J2.1, ZNF714, SLC25A40,
ZBTB8B, ZNF28, ZNF814, ZNF257, HMGN5, ZNF321P, LIMD1, IL2RG, ASRGL1, FSD2, WDR5B, GOLGA8J, ZNF708, ZNF19, C15orf40, FAM221A, ZNF383, RPL23AP7, CTD-2623N2.3, SLCO1A2, ZNF169, ZNF630, ZNF570, POPDC2, ZNF829,
HACD3, GPR63, CTB-50L17.14, ZNF567, TPTEP1, MOSPD2, THAP6, RPP14, IPO5P1, RP11-231C14.4, ZNF665, LRRC2, PGBD2, SLC35A3, PEX26, ZNF224, ZNF677, ZNF8, ZNF675, POLR1HASP, TEX10, ZNF200, CRIPAK, TSEN15, LRRC37A9P,
SAYSD1, ZNF682, KCNK10, FIRRM, ZNF90, CRYBB2P1, ZNF492, RTKN2, SLC38A6, CEP63, GYPE, ATP6V0A2, RP11-271K11.5, NUDT9, BCL2L15, PIGP, ZNF619, ZBTB8A, HMGB1P17, ZNF583, ZSCAN30, WDR3, C2orf92, FAM216B, ZNF529,
ZNF667, ZNF788P, PRND, PTGES3L, RXYLT1, COX18, ABCC6, RP11-848P1.9, UGT8, TBC1D1, IBA57, PPIL3, ADAT2, RAD51D, SCNN1B, ZNF891, NKAP, HSP90AB7P, ABHD18, AR, GATAD1, CSPG4P12, NLRP2, WDR72, HEMK1,
AC024560.3, UTP6, ACSS1, ZNF530, ZNF429, AC079248.1, KCTD19, ABRAXAS1, CLEC2D, PDE3B, ACBD7, PAK1, ZKSCAN3, ZNF101, MTCYBP16, CYP4F3, OR2T34, SRD5A3, ZNF562, AC093642.5, CYP4F35P, RPL3L, CNKSR3, GALC, GTF2H2,
TRNT1, MTND5P3, CD40LG, PLCXD1, GSTM2, EFCAB11, ZNF548, DET1, MRPL3, NOS3, HTRA4, GLIPR1L2, DTWD1, TPM3P9, GPRASP3P1, SERTAD4BP, XRCC2, MORN3, HIF3A, RP11-167N24.3, RP11-252I13.1, SLC35D4, NUDT6, RPAIN, MTATP6P19,
RP11-47I22.4, CCDC90B, TRPM8, MOBP, MISO1, TBC1D8B, ZNF793, KATNBL1, PLA2G2D, CTCFL, PAX1, ZNF334, FAM180B, GK5, CCN6, ERVFRD-3, KIAA2012, HNRNPA1L3, KCTD18, PCDHA4, LINS1, ZNF774, GPALPP1, CTD-2521M24.4, CALCB,
CLN5, MED28, ZNF681, ARHGAP15, FBXO27, AC011043.2, AC011841.1, ZCCHC4, PRR3, MRPL42, TMEM231, DHODH, MTND1P15, RPL23AP82, TMCO5B, TNFRSF13C, HSD17B7, SPPL2A, RPS4XP5, SCN11A, USP46, PPIP5K2, SPP2, RP11-527L4.9, HYKK,
ARSD, MTND4P34, MTCO2P31, RASGRP3, DRC8, TRGV8, SFXN2, STOML3, FHAD1, WDR87, TIMM50, DNTTIP2, PXYLP1, NANOG, DUX4, LAX1, ADGRF2P, KANK3, FFAR4, FGF13, PRKY, C8orf34, EFHC1, CTB-134H23.3, GPX6
